phosphatidylglycerol phospholipase C activity
Schizosaccharomyces pombe, Gene Ontology annotations

Catalysis of the reaction: a 1,2-diacyl-sn-glycero-3-phospho-(1'-sn-glycerol) + H2O = sn-glycerol 3-phosphate + a 1,2-diacyl-sn-glycerol + H+.

Identifier: GO:0034479
Synonyms: phosphatidylglycerol phospholipase C-type activity
Parent terms: is a C-type glycerophospholipase activity
Aspect: molecular function
Evidence codes: IBA biological aspect of ancestor; IEA electronic annotation; ISS sequence or structural similarity

Genes annotated directly (1):
- pgc1 (glycerophosphoryl diester phosphodiesterase): enables, ISS; IBA; IEA
